Organism: Rattus norvegicus
Source: NCI-Nature Pathway Interaction Database, Enrichment Map gene sets
Note: members projected from human orthologs

Genes (25):
Vcam1, Fcgr2a, F10, Plat, Fgb, Spon2, Itgb2, Itgal, Cd40lg, F11r, Gp1ba, C3, Proc, Fga, Itgax, Icam1, Jam3, Itgam, Itgad, Ccn1, Fgg, Plau, Kng2l1, Thy1, Icam2

Pathway: Beta2 integrin cell surface interactions
